Organism: Mus musculus
Source: DIANA-TarBase v9

Targets supported by HITS-CLIP (4):
Aff4 Galr3 Gcat Plagl2

microRNA: mmu-miR-8104
